# nuclear hormone receptor binding (GO:0035257)

Organism: Danio rerio
Source: FishEnrichr library GO Molecular Function 2018
Set type: genes annotated to a Gene Ontology molecular function

Genes (10):
cnot1, ctnnb1, ctnnb2, jupa, jupb, ncoa1, ncoa2, ncoa3, ncor1, runx2b
